Drug targets in DrugBank (Homo sapiens), drug, status and target genes

Androstenedione (experimental, illicit): CYP19A1, HSD3B1, HSD17B1, AKR1C3
Apigenin (experimental): CYP19A1, CSNK2A1, AKR1B1, HSD17B1, CYP1B1, AR, CDK6
Biochanin A (status not stated): CYP19A1, FASN, ESRRA
Boldione (experimental): CYP19A1
Chrysin (experimental): CYP19A1, AKR1B1, CYP1B1, CDK6
Exemestane (approved): CYP19A1
Fadrozole (status not stated): CYP19A1, CYP11B1
Flavone (approved, experimental): CYP19A1, ADORA3, GABRA1, CYP1B1, ESRRA, ADORA2B, ADORA1, AR, ESRRB
Formestane (approved, withdrawn): CYP19A1
Glyphosate (experimental): CYP19A1
Letrozole (approved): CYP19A1
Liarozole (status not stated): CYP19A1, CYP26A1
MPI-674 (status not stated): CYP19A1
Mitapivat (approved): CYP19A1, PKLR
Testolactone (approved): CYP19A1
Vorozole (experimental): CYP19A1
2-Methoxyestradiol (status not stated): CYP1A1, CYP19A1, COMT, CYP1B1, HIF1A
Indirubin (status not stated): CYP1A1, AHR
Nabiximols (status not stated): CYP1A1, HTR2A, FAAH, TRPV1, CHRNA7, CACNA1H, PPARG, CYP17A1, ACAT1, GLRA1, CACNA1I, GLRA3, AANAT, GPX1, GPR12, CYP3A5, GSR, CYP3A7, SOD1, TRPA1, TRPV4, CNR2, OPRM1, NAAA, CYP2D6, CNR1, CAT, GPR55, VDAC1, TRPV2, GPR18, CACNA1G, TRPV3, IDO1, HMGCR, TRPM8, PTGS2, PTGS1, OPRD1, CRYZ, HTR1A, CYP1A2, CYP1B1
Isoniazid (approved): CYP1A2, CYP2C19, CYP3A4, CYP2C8
Chrysoeriol (status not stated): CYP1B1, XDH
Isorhamnetin (experimental): CYP1B1
Talarozole (status not stated): CYP26A1, TACR2
4,4'-DIPYRIDYL DISULFIDE (experimental): CYP2A6
Methoxsalen (approved): CYP2A6
N,N-DIMETHYL(5-(PYRIDIN-3-YL)FURAN-2-YL)METHANAMINE (experimental): CYP2A6
N-METHYL(5-(PYRIDIN-3-YL)FURAN-2-YL)METHANAMINE (experimental): CYP2A6
1-(biphenyl-4-ylmethyl)-1H-imidazole (experimental): CYP2B6
4-(4-Chlorophenyl)Imidazole (experimental): CYP2B6
Bifonazole (approved): CYP2B6
Cyclohexyl-pentyl-maltoside (experimental): CYP2B6
N,4-Dimethyl-N-(1-phenyl-1H-pyrazol-5-yl)benzenesulfonamide (experimental): CYP2C18
(5R)-5-(4-{[(2R)-6-HYDROXY-2,5,7,8-TETRAMETHYL-3,4-DIHYDRO-2H-CHROMEN-2-YL]METHOXY}BENZYL)-1,3-THIAZOLIDINE-2,4-DIONE (experimental): CYP2C8
Benzbromarone (withdrawn): CYP2C9, SLC22A12, ANO1, CYP2C19, ABCC1
Diacerein (approved): CYP2C9, NR1H3, CYP2E1, CYP1A2, CYP2D6, CYP3A4, IL1B, ALOX5, NR1H2
Ferroheme C (experimental): CYP2C9, CYCS
Sulfaphenazole (approved): CYP2C9
(5-(PYRIDIN-3-YL)FURAN-2-YL)METHANAMINE (experimental): CYP2D6, CYP2A6
Glutethimide (approved, illicit): CYP2D6, GABRA1
Pradefovir mesylate (status not stated): CYP3A4
